Relations of Homo sapiens DRD2 in MSigDB transcription factor motif sets, through Pathway Commons

DRD2 has its expression controlled by NKX2-1; REST; TFAP2A; TFAP2C.